Organism: Homo sapiens
Source: Harmonizome dataset DISEASES Text-mining Gene-Disease Association Evidence Scores
Set type: disease
Association: gene-disease associations from automated text-mining of biomedical literature
Measurement: association by text-mining

Genes (47):
RTN4RL1, CA10, POMC, PDYN, EIF2B1, PCBD1, DSTN, GRIN1, IMPACT, HTR1A, KCNK9, EIF4G2, GRIA1, PHLPP1, ZP3, SMTNL1, ADCY2, CALM1, CAMK2G, PCLAF, CNOT2, SLC6A4, PREP, PRSS21, MBL2,
CALM3, CALM2, FOS, CORT, NR3C1, STX1A, ENO1, SST, AVP, CA4, TAC1, F2R, KMT2A, NGF, APOE, CNR1, NOTCH3, GSK3B, MGP, NOTCH4, CHAT, TNKS

Gene set: retrograde amnesia
An amnestic disorder that involves a loss of one's pre-existing memories to conscious recollection. (Human Disease Ontology, DOID_4543)
